Organism: Homo sapiens
Source: CellMarker 2.0
Tissue: Peripheral blood
Condition: normal

Marker genes (1):
- CCR7 (C-C motif chemokine receptor 7): experiment (PMID 34385315)

Cell type: Naive CD8 T cell, Peripheral blood
Papers: Effects of sex and aging on the immune cell landscape as assessed by single-cell transcriptomic analysis. Proceedings of the National Academy of Sciences of the United States of America 2021 (PMID 34385315)
